thoracic cancer
Homo sapiens, Harmonizome dataset DISEASES Curated Gene-Disease Association Evidence Scores

An organ system cancer located_in the thoracic cavity that develops in the different types of cells within the lungs, as well as less common cancers of the esophagus, the trachea, or the chest wall. (Human Disease Ontology, DOID_5093)

Set type: disease
Association: gene-disease associations by integrating evidence from manual literature curation
Measurement: association by literature curation

Genes (16):
- AR (androgen receptor)
- RAD51 (RAD51 recombinase)
- STK11 (serine/threonine kinase 11)
- CHEK2 (checkpoint kinase 2)
- CDH1 (cadherin 1)
- ERBB2 (erb-b2 receptor tyrosine kinase 2)
- RAD50 (RAD50 double strand break repair protein)
- BARD1 (BRCA1 associated RING domain 1)
- DIRAS3 (DIRAS family GTPase 3)
- BRCA2 (BRCA2 DNA repair associated)
- PALB2 (partner and localizer of BRCA2)
- BRIP1 (BRCA1 interacting DNA helicase 1)
- ATM (ATM serine/threonine kinase)
- BRCA1 (BRCA1 DNA repair associated)
- TP53 (tumor protein p53)
- NBN (nibrin)
